positive regulation of complement activation
Homo sapiens, Gene Ontology annotations

Any process that activates or increases the frequency, rate or extent of complement activation.

Identifier: GO:0045917
Synonyms: positive regulation of complement cascade; up regulation of complement activation; up-regulation of complement activation; upregulation of complement activation
Parent terms: is a positive regulation of immune effector process; is a positive regulation of humoral immune response; is a regulation of complement activation
Regulates: positively regulates complement activation
Child terms with annotated genes: positive regulation of activation of membrane attack complex (2); positive regulation of complement activation, alternative pathway (3); positive regulation of complement activation, classical pathway (1)
Aspect: biological process
Evidence codes: IDA direct assay; IEA electronic annotation; IGI genetic interaction; IMP mutant phenotype

Genes annotated directly (5):
- CFHR1 (complement factor H related 1): acts upstream of positive effect, IMP PMID:23487775 | involved in, IEA
- CFHR2 (complement factor H related 2): acts upstream of positive effect, IMP PMID:23487775 | involved in, IEA
- CFHR5 (complement factor H related 5): acts upstream of positive effect, IMP PMID:23487775
- IL1B (interleukin 1 beta): involved in, IGI with RNAcentral:URS0000424278_9606 (occurs in astrocyte; has input C3; part of response to interleukin-1; part of positive regulation of inflammatory response) PMID:29384235
- PHB1 (prohibitin 1): involved in, IDA PMID:17070910

Further genes annotated to more specific terms (6):
- C3 (complement C3)
- CFP (complement factor properdin)
- CR1 (complement C3b/C4b receptor 1 (Knops blood group))
- MIR520B (microRNA 520b)
- MIR520E (microRNA 520e)
- TREM2 (triggering receptor expressed on myeloid cells 2)
